Organism: Rattus norvegicus
Source: Gene Ontology annotations
Aspect: biological process
Evidence codes: IBA biological aspect of ancestor; IEA electronic annotation; ISO sequence orthology; ISS sequence or structural similarity

Genes annotated directly (18):
- Nphp3 (nephrocystin 3): involved in, IBA; IEA; ISO
- Cnot3 (CCR4-NOT transcription complex, subunit 3): involved in, IEA; ISO
- Pierce2 (piercer of microtubule wall 2): involved in, ISO
- Dnai1 (dynein, axonemal, intermediate chain 1): acts upstream of or within, ISO | involved in, IEA
- Cripto (cripto, EGF-CFC family member): involved in, IBA
- Cfc1 (cryptic, EGF-CFC family member 1): acts upstream of or within, ISO | involved in, IBA
- Dnaaf1 (dynein, axonemal, assembly factor 1): involved in, IBA
- Cfap53 (cilia and flagella associated protein 53): involved in, ISO
- Daw1 (dynein assembly factor with WD repeats 1): acts upstream of or within, ISO | involved in, IBA; IEA
- Dnaaf19 (dynein axonemal assembly factor 19): involved in, IBA
- Dnaaf4 (dynein axonemal assembly factor 4): acts upstream of or within, ISO | involved in, ISS; IBA; ISO
- Lefty1: involved in, IEA; ISO
- Mmp21 (matrix metallopeptidase 21): acts upstream of or within, ISO | involved in, IEA; ISO
- Cited2 (Cbp/p300 interacting transactivator with ED-rich tail 2): involved in, ISS; ISO
- Nek8 (NIMA-related kinase 8): acts upstream of or within, ISO | involved in, IBA
- Foxj1 (forkhead box J1): acts upstream of or within, ISO | involved in, ISS; ISO
- Odad2 (outer dynein arm docking complex subunit 2): acts upstream of or within, ISO | involved in, IEA
- Galnt11 (polypeptide N-acetylgalactosaminyltransferase 11): involved in, ISS

Genes annotated directly: acts upstream of or within, ISO (63):
- Daam2 (dishevelled associated activator of morphogenesis 2)
- Dll1 (delta like canonical Notch ligand 1)
- Pkd1l1 (polycystin 1 like 1, transient receptor potential channel interacting)
- Ift52 (intraflagellar transport 52)
- Ift74 (intraflagellar transport 74)
- Disp1 (dispatched RND transporter family member 1)
- Anks6 (ankyrin repeat and sterile alpha motif domain containing 6)
- Wnt5a (Wnt family member 5A)
- Ciroz (ciliated left-right organizer protein containing ZP-N domains)
- Tmem107 (transmembrane protein 107)
- Dync2h1 (dynein cytoplasmic 2 heavy chain 1)
- Pskh1 (protein serine kinase H1)
- Tbc1d32 (TBC1 domain family, member 32)
- Cep290 (centrosomal protein 290)
- Acvr2a (activin A receptor type 2A)
- Pcsk6 (proprotein convertase subtilisin/kexin type 6)
- Noto (notochord homeobox)
- Nodal (nodal growth differentiation factor)
- Ift172 (intraflagellar transport 172)
- Nat8f5 (N-acetyltransferase 8 (GCN5-related) family member 5)
- Fgf8 (fibroblast growth factor 8)
- Ccdc39 (coiled-coil domain 39 molecular ruler complex subunit)
- Ift140 (intraflagellar transport 140)
- Ap1b1 (adaptor related protein complex 1 subunit beta 1)
- Acvr2b (activin A receptor type 2B)
- Dnai2 (dynein, axonemal, intermediate chain 2)
- Nkx3-2 (NK3 homeobox 2)
- Drc1 (dynein regulatory complex subunit 1)
- Pcsk5 (proprotein convertase subtilisin/kexin type 5)
- Stil (STIL, centriolar assembly protein)
- Megf8 (multiple EGF-like-domains 8)
- Arl13b (ARF like GTPase 13B)
- Ripply2 (ripply transcriptional repressor 2)
- Notch1 (notch receptor 1)
- Dpcd (deleted in primary ciliary dyskinesia)
- Cc2d2a (coiled-coil and C2 domain containing 2A)
- Rfx3 (regulatory factor X3)
- Drc4 (dynein regulatory complex subunit 4)
- Notch2 (notch receptor 2)
- Alg5 (ALG5, dolichyl-phosphate beta-glucosyltransferase)
- Wnt3a (Wnt family member 3A)
- Acvr1 (activin A receptor type 1)
- Mks1 (MKS transition zone complex subunit 1)
- Nme7 (NME/NM23 family member 7)
- Foxf1 (forkhead box F1)
- Smo (smoothened, frizzled class receptor)
- Ccdc40 (coiled-coil domain 40 molecular ruler complex subunit)
- Rpgrip1l (Rpgrip1-like)
- Rttn (rotatin)
- Ift88 (intraflagellar transport 88)
- Shh (sonic hedgehog signaling molecule)
- Foxh1 (forkhead box H1)
- Dnah11 (dynein, axonemal, heavy chain 11)
- Tbx1 (T-box transcription factor 1)
- Dnaaf3 (dynein, axonemal, assembly factor 3)
- Tgif1 (TGFB-induced factor homeobox 1)
- Odad3 (outer dynein arm docking complex subunit 3)
- Sufu (SUFU negative regulator of hedgehog signaling)
- Dync2li1 (dynein cytoplasmic 2 light intermediate chain 1)
- Fgf10 (fibroblast growth factor 10)
- Tmem67 (transmembrane protein 67)
- Kif3a (kinesin family member 3a)
- Dnah5 (dynein, axonemal, heavy chain 5)

Genes annotated directly: acts upstream of or within, ISO | involved in, ISO (4):
Bicc1, Pierce1, Pitx2, Zic3

Shown not to apply (1):
- Acvr1c (activin A receptor type 1C): acts upstream of or within, ISO

Further genes annotated to more specific terms (43):
Aplnr, Asb2, C2cd3, Cfap45, Cfap52, Dnaaf11, Dnaaf2, Dvl1, Dvl2, Eng, Enkur, Folr1, Gata4, Gja1, Hand1, Hand2, Hif1a, Ift38, Ift57, Ihh, Invs, Kdm2a, Lbx1, Lrp6, Mef2c,
Mesp1, Mib1, Mical2, Nkx2-5, Odad4, Ofd1, Ovol2, Psen1, Smad2, Smad3, Sox17, Srf, Tbx20, Tbx3, Tbxt, Tgfbr2, Tmed2, Vangl2

GO term: determination of left/right symmetry
The establishment of an organism's body plan or part of an organism with respect to the left and right halves. The pattern can either be symmetric, such that the halves are mirror images, or asymmetric where the pattern deviates from this symmetry.
Identifier: GO:0007368
Synonyms: determination of left/right asymmetry
Parent terms: is a determination of bilateral symmetry; part of left/right pattern formation
Child terms with annotated genes: detection of nodal flow (2); determination of left/right asymmetry in lateral mesoderm (5); determination of pancreatic left/right asymmetry (5); determination of left/right asymmetry in nervous system (2); epithelial cilium movement involved in determination of left/right asymmetry (11); determination of heart left/right asymmetry (62); establishment of left/right asymmetry (7); determination of digestive tract left/right asymmetry (7); determination of liver left/right asymmetry (5)
